# colchicine

Organism: Homo sapiens
Source: DSigDB
Evidence: text mining of abstracts

Genes named with it (45):
- CALCA (calcitonin related polypeptide alpha): PMID 24610802, 23167990, 20582488, 20058222, 23881406
- CASP3 (caspase 3): PMID 20300959, 23756174, 22241597, 21073911, 22136312, 23598593
- SAA1 (serum amyloid A1): PMID 21483284, 24677825, 24593212, 22878269, 22359896
- MXI1 (MAX interactor 1, dimerization protein): PMID 23187806, 23747346, 23871804, 24876387, 20302847, 22952150
- POMC (proopiomelanocortin): PMID 21872218, 20926857, 24780118, 23195793, 23707488, 21575286
- HLP (hyperkeratosis lenticularis perstans): PMID 23019065, 22940371, 21111934, 24452746, 24378930, 21480191
- TNF (tumor necrosis factor): PMID 23711245, 20386470, 22632542, 22031680, 20014275, 22753383
- PPT1 (palmitoyl-protein thioesterase 1): PMID 23167990, 21087661, 21966499, 24074178, 23881406
- WDTC1 (WD and tetratricopeptide repeats 1): PMID 23342004, 19888554, 21918905, 22022409, 21159641, 24787013
- TUBE1 (tubulin epsilon 1): PMID 21990124, 21786793, 21636180, 23843347, 22814904, 24916028
- MDK (midkine): PMID 24561416, 24233262, 20655711, 20194276, 24677830
- BCL2 (BCL2 apoptosis regulator): PMID 21283671, 23272207, 24688049, 22342440, 22573928, 20878107
- SLC52A2 (solute carrier family 52 member 2): PMID 23961916, 23385208, 23867604, 22136312, 21360819, 24596315
- PRDX2 (peroxiredoxin 2): PMID 23673445, 22381626, 22381626, 19689431, 24568163, 21382175
- ABCA1 (ATP binding cassette subfamily A member 1): PMID 20217678, 21073911, 23272207, 24688049, 22248034, 23458067
- GLI2 (GLI family zinc finger 2): PMID 22730186, 23479736, 23452433, 22301862, 19676104
- CYREN (cell cycle regulator of NHEJ): PMID 19944446, 23286286, 22853771, 24347462, 20868577, 23984159
- SLC25A20 (solute carrier family 25 member 20): PMID 23833372, 20157210, 23262087, 22381626, 22607032, 23436706
- LDHA (lactate dehydrogenase A): PMID 21073911, 22632542, 24759273, 25020560, 23088858
- GPX1 (glutathione peroxidase 1): PMID 23465391, 21249347, 22052237, 22667153, 22922655
- ATP8A2 (ATPase phospholipid transporting 8A2): PMID 20174115, 23056204, 23342004, 24167543, 20510029, 20484937
- XDH (xanthine dehydrogenase): PMID 21575286, 22293773, 22156509, 22941874, 21812496, 21694941
- ALB (albumin): PMID 24100504, 23730875, 22667153, 23918878, 19774408, 23592230
- IL1B (interleukin 1 beta): PMID 20386470, 23830384, 24979828, 24979828, 22545497, 22545497
- LYZ (lysozyme): PMID 23505237, 20954987, 23872145, 23867542, 23841746, 21360109
- NONO (non-POU domain containing octamer binding): PMID 20536330, 20536330, 21185297, 22870500, 22347373, 22347373
- IL6 (interleukin 6): PMID 24720919, 23413035, 23413035, 23040570, 24583586, 22632542
- CBX8 (chromobox 8): PMID 20529690, 20569529, 22169850, 24016002, 24381501, 23810282
- ABCG2 (ATP binding cassette subfamily G member 2 (JR blood group)): PMID 22472121, 23673445, 22410804, 24568163, 20696137
- ATP1B1 (ATPase Na+/K+ transporting subunit beta 1): PMID 24759273, 23673445, 21655917, 22700087, 21491921, 21462089
- TUBB4B (tubulin beta 4B class IVb): PMID 20408852, 20640786, 19888554, 24347462, 20395148, 20178367
- OPTN (optineurin): PMID 23830384, 23413785, 23837669, 21604534, 21604534, 23382959
- TP53 (tumor protein p53): PMID 21258417, 21229611, 22368399, 20302847, 20482847, 21322636
- CDT1 (chromatin licensing and DNA replication factor 1): PMID 21811923, 21811923, 21641700, 21218380, 23750455, 24983126
- CYCS (cytochrome c, somatic): PMID 20510029, 24100504, 23137543, 23137543, 21805646
- IFNA17 (interferon alpha 17): PMID 23677721, 20061957, 21968242, 20556834, 23052559, 21416331
- POTEF (POTE ankyrin domain family member F): PMID 23432575, 20353287, 22791683, 22461493, 20098689
- BUB1B (BUB1 mitotic checkpoint serine/threonine kinase B): PMID 23747346, 24876387, 21290971, 23812934, 20302847, 19846757
- POLD4 (DNA polymerase delta 4, accessory subunit): PMID 21073911, 22248034, 20878107, 24787013, 20723595
- NSG1 (neuronal vesicle trafficking associated 1): PMID 22244892, 21322636, 22705644, 22952952, 22933890
- MMP2 (matrix metallopeptidase 2): PMID 20196950, 20196950, 22858082, 23918878, 22658988
- MEFV (MEFV innate immunity regulator, pyrin): PMID 23640444, 23432575, 23508419, 22997918, 24064023, 22306501
- ABCC2 (ATP binding cassette subfamily C member 2): PMID 21431887, 23371010, 23371010, 20815017, 20815017, 21528642
- GCH1 (GTP cyclohydrolase 1): PMID 20536330, 21087661, 22540857, 23171690, 23665112
- RHO (rhodopsin): PMID 23412846, 20926857, 21310905, 22719956, 20061957
